Organism: Drosophila melanogaster
Source: Gene Ontology annotations
Aspect: biological process
Evidence codes: IDA direct assay; IGI genetic interaction; IMP mutant phenotype

Genes annotated directly (5):
- moi (modigliani): involved in, IGI with mei-41 PMID:19240120; IGI with tefu PMID:19240120; IMP PMID:19240120; IDA PMID:27835648
- ver (verrocchio): involved in, IDA PMID:27835648
- tea (telomere ends associated): involved in, IDA PMID:27835648
- cav (caravaggio): involved in, IDA PMID:27835648
- HipHop (HP1-HOAP-interacting protein): involved in, IDA PMID:24703848; IDA PMID:27835648; IMP PMID:34813587

Complexes and other annotated entities (2):
- HipHop (HP1-HOAP-interacting protein): involved in, IDA PMID:24703848; IDA PMID:27835648; IMP PMID:34813587
- MTV complex: involved in, IDA PMID:27835648

GO term: protection from non-homologous end joining at telomere
A process that prevents non-homologous end joining at telomere, thereby ensuring that telomeres do not fuse.
Identifier: GO:0031848
Synonyms: protection from NHEJ-mediated telomere fusion
Parent terms: is a telomere maintenance in response to DNA damage; part of telomere capping
